Organism: Homo sapiens
Source: Enrichr library DisGeNET
Set type: genes associated with a disease
Resource: https://www.disgenet.org

Genes (24):
- IGF2R (insulin like growth factor 2 receptor)
- GUSB (glucuronidase beta)
- OGA (O-GlcNAcase)
- RYR2 (ryanodine receptor 2)
- MCOLN1 (mucolipin TRP cation channel 1)
- TNF (tumor necrosis factor)
- GNPTAB (N-acetylglucosamine-1-phosphate transferase subunits alpha and beta)
- IDUA (alpha-L-iduronidase)
- DPAGT1 (dolichyl-phosphate N-acetylglucosaminephosphotransferase 1)
- WDTC1 (WD and tetratricopeptide repeats 1)
- CTSL (cathepsin L)
- ENTPD1 (ectonucleoside triphosphate diphosphohydrolase 1)
- CTSK (cathepsin K)
- FLG (filaggrin)
- CCNB1 (cyclin B1)
- MBTPS1 (membrane bound transcription factor peptidase, site 1)
- GNPTG (N-acetylglucosamine-1-phosphate transferase subunit gamma)
- LIF (LIF interleukin 6 family cytokine)
- LMNA (lamin A/C)
- APRT (adenine phosphoribosyltransferase)
- GADD45A (growth arrest and DNA damage inducible alpha)
- CTSD (cathepsin D)
- IL1A (interleukin 1 alpha)
- IL6 (interleukin 6)

Set: Type II Mucolipidosis
